# EKC/KEOPS complex

Organism: Dictyostelium discoideum
Source: Gene Ontology annotations
Aspect: cellular component
Evidence codes: IBA biological aspect of ancestor; IEA electronic annotation

A protein complex involved in t6A tRNA modification. For example, in Saccharomyces cerevisiae the complex contains Bud32p, Kae1p, Gon7p, Cgi121p, and Pcc1p.

Genes annotated directly (3):
- DDB_G0274491 (hypothetical protein): part of, IBA
- DDB_G0267512 (hypothetical protein): part of, IEA; IBA
- bud32 (BUD32 family protein kinase): part of, IBA; IEA

Identifier: GO:0000408
Synonyms: endopeptidase-like kinase chromatin-associated protein complex; KEOPS/EKC complex; kinase, putative endopeptidase and other proteins of small size protein complex
Parent terms: is a transferase complex
